Organism: Homo sapiens
Source: miEAA, NPInter mature

microRNAs (1):
hsa-miR-744-3p

microRNA set: MAPK7
